NDUFS6
Homo sapiens, miEAA, NPInter mature

microRNAs (4):
- hsa-miR-154-3p
- hsa-miR-193b-3p
- hsa-miR-493-5p
- hsa-miR-27b-3p
